# salicylic acid

Organism: Homo sapiens
Source: DSigDB
Evidence: Therapeutic Target Database

Inhibitor (6):
PTGS1 CA4 CA1 CA2 CA6 CA12

Drug s (1):
- PTGS1 (prostaglandin-endoperoxide synthase 1)
